Organism: Drosophila melanogaster
Source: FlyBase phenotype annotations (phenotypic class, or the anatomical structure affected)

Genes whose perturbation gives this phenotype (3):
- Antp (Antennapedia): Antp<Ns-rvC3> (somatic clone) PMID:11520984
- dac (dachshund): dac<1> PMID:7821215; dac<3> PMID:7821215
- trx (trithorax): trx<JY21> PMID:10224264; trx<Z16> PMID:10224264; trx<Z11> PMID:10224264; 4 more

Further genes annotated to more specific terms (8):
- Dll (Distal-less)
- dsh (dishevelled)
- RasGAP1 (Ras GTPase activating protein 1)
- en (engrailed)
- wg (wingless)
- N (Notch)
- kis (kismet)
- Gug (Grunge)

Phenotype: prothoracic tibia
Segment of the prothoracic leg. Proximally, it articulates with the femur and distally with the first tarsal segment. On its anterior side it has 5-7 transverse rows of bristles.
Identifier: FBbt:00004665
Synonyms: T1 tibia
Parent terms: is a tibia; part of prothoracic leg
Child terms with annotated genes: prothoracic tibial bract (3); prothoracic tibial bristle (5)
